Curated Gene Ontology annotations of one organism
Evidence codes: ISS sequence or structural similarity

extracellular region (cellular component, GO:0005576)
- Q7SYG8 (Growth hormone): located in, ISS

hyperosmotic salinity response (biological process, GO:0042538)
- Q7SYG8: involved in, ISS

response to L-arginine (biological process, GO:1903576)
- Q7SYG8: involved in, ISS

response to peptide hormone (biological process, GO:0043434)
- Q7SYG8: involved in, ISS

response to starvation (biological process, GO:0042594)
- Q7SYG8: involved in, ISS

Organism: Silurus meridionalis meridionalis
